Phenotype: abdominal 3 v'es2 neuron
Species: Drosophila melanogaster
Database: FlyBase phenotype annotations (phenotypic class, or the anatomical structure affected)
Description: Any v'es2 neuron (FBbt:00002050) that has its soma located in some larval abdominal segment 3 (FBbt:00001750).
Identifier: FBbt:00002511
Parent terms: is a larval abdominal 3 neuron; is a v'es2 neuron

Genes whose perturbation gives this phenotype (1):
- Poxn (Pox neuro): Poxn<70> PMID:11277402
